Organism: Mus musculus
Source: MSigDB 2026.2.Mm, Reactome pathways

Members (11):
Cyp4f15, Cyp4f18, Cyp1b1, Cyp4f14, Cyp4a12b, Cyp1a1, Cyp4f40, Cyp2u1, Cyp1a2, Cyp2c65, Cyp2c66

Gene list: REACTOME_SYNTHESIS_OF_16_20_HYDROXYEICOSATETRAENOIC_ACIDS_HETE
Synthesis of (16-20)-hydroxyeicosatetraenoic acids (HETE)
Exact source: R-MMU-2142816
